DAGLB
Homo sapiens, Enrichr library BioPlex 2017

Set type: proteins that physically interact with the named protein or belong to its complex
Resource: http://bioplex.hms.harvard.edu/

Genes (19):
- APLNR (apelin receptor)
- ENTPD7 (ectonucleoside triphosphate diphosphohydrolase 7)
- IGSF8 (immunoglobulin superfamily member 8)
- IPPK (inositol-pentakisphosphate 2-kinase)
- MANSC1 (MANSC domain containing 1)
- NCR3LG1 (natural killer cell cytotoxicity receptor 3 ligand 1)
- PCDHAC2 (protocadherin alpha subfamily C, 2)
- PCDHGA5 (protocadherin gamma subfamily A, 5)
- PCDHGB4 (protocadherin gamma subfamily B, 4)
- PDCD1 (programmed cell death 1)
- PMEL (premelanosome protein)
- SPACA1 (sperm acrosome associated 1)
- SPINT2 (serine peptidase inhibitor, Kunitz type 2)
- TMEM171 (transmembrane protein 171)
- TPCN2 (two pore segment channel 2)
- TSPAN2 (tetraspanin 2)
- TSPAN5 (tetraspanin 5)
- VSIG1 (V-set and immunoglobulin domain containing 1)
- VSIG4 (V-set and immunoglobulin domain containing 4)
